# negative regulation of retina development in camera-type eye

Organism: Gallus gallus
Source: Gene Ontology annotations
Aspect: biological process
Evidence codes: IMP mutant phenotype

Any process that stops, prevents or reduces the frequency, rate or extent of retina development in camera-type eye.

Genes annotated directly (1):
- FST (follistatin): involved in, IMP PMID:16872597

Identifier: GO:1902867
Synonyms: down regulation of retina development in camera-style eye; down regulation of retina development in camera-type eye; down-regulation of retina development in camera-style eye; down-regulation of retina development in camera-type eye; downregulation of retina development in camera-style eye; downregulation of retina development in camera-type eye
Parent terms: is a negative regulation of developmental process; is a negative regulation of multicellular organismal process; is a regulation of retina development in camera-type eye
Regulates: negatively regulates retina development in camera-type eye
